microRNA set: GPATCH8
Species: Homo sapiens
Database: miEAA, NPInter mature

microRNAs (50):
- hsa-miR-330-3p
- hsa-miR-620
- hsa-miR-4307
- hsa-miR-152-3p
- hsa-miR-302d-3p
- hsa-miR-4276
- hsa-miR-500a-3p
- hsa-miR-1825
- hsa-miR-326
- hsa-miR-148b-3p
- hsa-miR-3143
- hsa-miR-494-3p
- hsa-miR-301a-3p
- hsa-miR-591
- hsa-miR-3173-3p
- hsa-miR-664a-3p
- hsa-miR-106a-3p
- hsa-miR-519b-3p
- hsa-miR-19a-3p
- hsa-miR-302b-3p
- hsa-miR-323a-3p
- hsa-miR-301b-3p
- hsa-miR-148a-3p
- hsa-miR-337-3p
- hsa-miR-517c-3p
- hsa-miR-340-3p
- hsa-miR-433-3p
- hsa-miR-1206
- hsa-miR-202-3p
- hsa-miR-1252-5p
- hsa-miR-33a-3p
- hsa-miR-4295
- hsa-miR-193a-3p
- hsa-miR-4261
- hsa-miR-548c-3p
- hsa-miR-605-5p
- hsa-miR-130b-3p
- hsa-miR-3183
- hsa-miR-193b-3p
- hsa-miR-3154
- hsa-miR-4268
- hsa-miR-19b-1-5p
- hsa-miR-556-3p
- hsa-miR-519a-3p
- hsa-miR-519c-3p
- hsa-miR-3185
- hsa-miR-454-3p
- hsa-miR-4314
- hsa-miR-1270
- hsa-miR-130a-3p
